Organism: Caenorhabditis elegans
Source: WormEnrichr library GO Biological Process AutoRIF
Set type: genes linked to the term through PubMed papers that mention both

Genes (10):
- aak-2 (5'-AMP-activated protein kinase catalytic subunit alpha-2)
- daf-12 (Nuclear hormone receptor HR3;Nuclear hormone receptor family member daf-12)
- daf-15 (Raptor N-terminal CASPase-like domain-containing protein)
- daf-16 (Forkhead box protein O)
- daf-2 (Insulin-like receptor subunit beta;Protein kinase domain-containing protein;receptor protein-tyrosine kinase)
- daf-28 (uncharacterized protein)
- flcn-1 (Folliculin;Folliculin DENN domain-containing protein;UDENN FLCN/SMCR8-type domain-containing protein)
- gpdh-1 (Glycerol-3-phosphate dehydrogenase)
- gpdh-2 (Glycerol-3-phosphate dehydrogenase;putative glycerol-3-phosphate dehydrogenase 2)
- sir-2.1 (NAD-dependent protein deacetylase sir-2.1)

Gene set: glucan catabolic process (GO:0009251)
